Organism: Homo sapiens
Source: HGNC gene groups

Region 1 (25):
AKAP17A ASMT ASMTL ASMTL-AS1 CD99 CD99P1 CRLF2 CSF2RA DHRSX DHRSX-IT1 FABP5P13 GTPBP6 IL3RA LINC00102 LINC00106 LINC00685 MIR3690 MIR6089 P2RY8 PLCXD1 PPP2R3B SHOX SLC25A6 XG ZBED1

Region 2 (10):
SPRY3, WASIR1, WASH6P, ELOCP24, DDX11L16, AMD1P2, TRPC6P1, IL9R, VAMP7, DPH3P2

Gene group: Pseudoautosomal regions
At either end of the X and Y chromosomes are homologous regions known as the pseudoautosomal regions (PARs). These two regions pair regularly at male meiosis and undergo recombination. PAR1 is at the tip of the short 'p' arms (Xp22 and Yp11) and PAR2 is at the tip of the long 'q' arms (Xq28 and Yq12). There has been a report of a third pseudoautosomal region (PAR3), but this remains uncorroborated (PMID: 23708688).
Identifier: HGNC group 714
Child terms with annotated genes: Pseudoautosomal region 1 (PAR1) (25); Pseudoautosomal region 2 (PAR2) (10)
